# Carbachol

Organism: Homo sapiens
Source: Harmonizome dataset CTD Gene-Chemical Interactions
Set type: chemical
Association: gene-chemical associations by manual literature curation
Measurement: association by literature curation

An ammonium salt that has formula C6H15N2O2.Cl. (Chemical Entities of Biological Interest Ontology, CHEBI_3385)

Genes (43):
ACHE, ADCY5, APP, AQP5, AVPR1A, BAX, BCL2, CASP3, CD40, CHRM1, CHRM2, CHRM3, CHRM4, CHRNA3, CHRNA4, CHRNA7, CHRNB2, CHRNB4, FASLG, FGF1, FOS, GCG, GRM4, HDC, IL1B,
KCNJ3, LYZ, MAPK1, MAPK3, MYL9, MYLK, NPY, PRKCZ, PTGS2, PTK2B, RPS6KB1, SCT, SLC9A1, SRC, TNF, TRPC4, TRPC5, TRPC6

Link: http://ctdbase.org/detail.go?type=chem&acc=D002217
